Organism: Xenopus laevis
Source: Gene Ontology annotations
Aspect: molecular function
Evidence codes: IDA direct assay; IEA electronic annotation; ISS sequence or structural similarity

Genes annotated directly (7):
- rlim.L (ring finger protein, LIM domain interacting L homeolog): enables, ISS; IEA
- rlim.S (ring finger protein, LIM domain interacting S homeolog): enables, IDA PMID:12874135; ISS; IEA
- rmnd5a.L (required for meiotic nuclear division 5 homolog A L homeolog): enables, IDA PMID:25793641; IEA
- rnf146.S (ring finger protein 146 S homeolog): enables, ISS; IEA
- smurf1.L (SMAD specific E3 ubiquitin protein ligase 1 L homeolog): enables, IDA PMID:10458166; IEA; ISS
- traip.L (TRAF interacting protein L homeolog): enables, IDA PMID:30842657; IDA PMID:30979826
- ube2d4.L (ubiquitin conjugating enzyme E2 D4 L homeolog): enables, IDA PMID:18021256

Genes annotated directly: enables, IEA (128):
- anapc11.L (anaphase promoting complex subunit 11 L homeolog)
- ankib1.S (ankyrin repeat and IBR domain containing 1 S homeolog)
- arel1.L (apoptosis resistant E3 ubiquitin protein ligase 1 L homeolog)
- arih1.S (ariadne RBR E3 ubiquitin protein ligase 1 S homeolog)
- arih2.L (ariadne RBR E3 ubiquitin protein ligase 2 L homeolog)
- arih2.S (ariadne RBR E3 ubiquitin protein ligase 2 S homeolog)
- birc6.L (baculoviral IAP repeat containing 6 L homeolog)
- birc6.S (baculoviral IAP repeat containing 6 S homeolog)
- brca1.L (breast cancer 1 L homeolog)
- cbl.L (Cbl proto-oncogene, E3 ubiquitin protein ligase L homeolog)
- cbl.S (Cbl proto-oncogene, E3 ubiquitin protein ligase S homeolog)
- cblb.L (Cbl proto-oncogene B, E3 ubiquitin protein ligase L homeolog)
- cblb.S (Cbl proto-oncogene B, E3 ubiquitin protein ligase S homeolog)
- cblc.S (Cbl proto-oncogene C S homeolog)
- cnot4.S (CCR4-NOT transcription complex subunit 4 S homeolog)
- fancl.L (FA complementation group L L homeolog)
- g2e3.L (G2/M-phase specific E3 ubiquitin protein ligase L homeolog)
- g2e3.S (G2/M-phase specific E3 ubiquitin protein ligase S homeolog)
- hectd1.L (HECT domain containing E3 ubiquitin protein ligase 1 L homeolog)
- hectd1.S (HECT domain containing E3 ubiquitin protein ligase 1 S homeolog)
- hectd2.S (HECT domain containing E3 ubiquitin protein ligase 2 S homeolog)
- hectd3.L (HECT domain containing E3 ubiquitin protein ligase 3 L homeolog)
- hectd4.L (HECT domain containing E3 ubiquitin protein ligase 4 L homeolog)
- hectd4.S (HECT domain containing E3 ubiquitin protein ligase 4 S homeolog)
- hecw1.S (HECT, C2 and WW domain containing E3 ubiquitin protein ligase 1 S homeolog)
- herc2.L (HECT and RLD domain containing E3 ubiquitin protein ligase 2 L homeolog)
- herc3.L (HECT and RLD domain containing E3 ubiquitin protein ligase 3 L homeolog)
- herc4.L (HECT and RLD domain containing E3 ubiquitin protein ligase 4 L homeolog)
- herc4.S (HECT and RLD domain containing E3 ubiquitin protein ligase 4 S homeolog)
- herc6.L (HECT and RLD domain containing E3 ubiquitin protein ligase family member 6 L homeolog)
- herc6.S (HECT and RLD domain containing E3 ubiquitin protein ligase family member 6 S homeolog)
- itch.L (itchy E3 ubiquitin protein ligase L homeolog)
- itch.S (itchy E3 ubiquitin protein ligase S homeolog)
- maea.L (macrophage erythroblast attacher L homeolog)
- maea.S (macrophage erythroblast attacher S homeolog)
- marchf4.S (membrane associated ring-CH-type finger 4 S homeolog)
- marchf9.L (membrane associated ring-CH-type finger 9 L homeolog)
- marchf9.S (membrane associated ring-CH-type finger 9 S homeolog)
- mgrn1.S (mahogunin ring finger 1, E3 ubiquitin protein ligase S homeolog)
- mib1.L (MIB E3 ubiquitin protein ligase 1 L homeolog)
- mib1.S (MIB E3 ubiquitin protein ligase 1 S homeolog)
- mib2.L (MIB E3 ubiquitin protein ligase 2 L homeolog)
- mib2.S (MIB E3 ubiquitin protein ligase 2 S homeolog)
- mul1.L (mitochondrial E3 ubiquitin protein ligase 1 L homeolog)
- mul1a.S (mitochondrial E3 ubiquitin protein ligase 1a S homeolog)
- nedd4.L (NEDD4 E3 ubiquitin protein ligase L homeolog)
- nedd4.S (NEDD4 E3 ubiquitin protein ligase S homeolog)
- nedd4l.L (NEDD4 like E3 ubiquitin protein ligase L homeolog)
- nedd4l.S (NEDD4 like E3 ubiquitin protein ligase S homeolog)
- obi1.L (ORC ubiquitin ligase 1 L homeolog)
- pdzrn3.L (PDZ domain containing ring finger 3 L homeolog)
- ppil2.S (peptidylprolyl isomerase like 2 S homeolog)
- prpf19.L (pre-mRNA processing factor 19 L homeolog)
- rag1.L (recombination activating gene 1 L homeolog)
- rbbp6.L (RB binding protein 6, ubiquitin ligase L homeolog)
- rbx1.L (ring-box 1, E3 ubiquitin protein ligase L homeolog)
- rbx1.S (ring-box 1, E3 ubiquitin protein ligase S homeolog)
- rfwd3.L (ring finger and WD repeat domain 3 L homeolog)
- rfwd3.S (ring finger and WD repeat domain 3 S homeolog)
- rmnd5a.S (required for meiotic nuclear division 5 homolog A S homeolog)
- rnf103.L (ring finger protein 103 L homeolog)
- rnf103.S (ring finger protein 103 S homeolog)
- rnf123.L (ring finger protein 123 L homeolog)
- rnf14.4.L (ring finger protein 14 gene 4 L homeolog)
- rnf14.5.L (1.L)
- rnf14.5.S (ring finger protein 14 gene 5 S homeolog)
- rnf14.L (ring finger protein 14 gene 1 L homeolog)
- rnf144a.L (ring finger protein 144A L homeolog)
- rnf144a.S (ring finger protein 144A S homeolog)
- rnf144b.L (ring finger 144B L homeolog)
- rnf144b.S (ring finger 144B S homeolog)
- rnf146.L (ring finger protein 146 L homeolog)
- rnf151.L (ring finger protein 151 L homeolog)
- rnf151.S (ring finger protein 151 S homeolog)
- rnf157.L (ring finger protein 157 L homeolog)
- rnf157.S (ring finger protein 157 S homeolog)
- rnf168.S (ring finger protein 168, E3 ubiquitin protein ligase S homeolog)
- rnf181.S (ring finger protein 181 S homeolog)
- rnf185.L (ring finger protein 185 L homeolog)
- rnf185.S (ring finger protein 185 S homeolog)
- rnf19a.L (ring finger protein 19A, RBR E3 ubiquitin protein ligase L homeolog)
- rnf19a.S (ring finger protein 19A, RBR E3 ubiquitin protein ligase S homeolog)
- rnf19b.L (ring finger protein 19B L homeolog)
- rnf19b.S (ring finger protein 19B S homeolog)
- rnf20.L (ring finger protein 20 L homeolog)
- rnf217.L (ring finger protein 217 L homeolog)
- rnf220.L (ring finger protein 220, gene 1 L homeolog)
- rnf31.S (ring finger protein 31 S homeolog)
- rnf40.L (ring finger protein 40, E3 ubiquitin protein ligase L homeolog)
- rnf40.S (ring finger protein 40, E3 ubiquitin protein ligase S homeolog)
- rnf5.L (ring finger protein 5 L homeolog)
- rnf5.S (ring finger protein 5 S homeolog)
- rnf8.L (ring finger protein 8, E3 ubiquitin protein ligase L homeolog)
- rnf8.S (ring finger protein 8, E3 ubiquitin protein ligase S homeolog)
- rspry1.L (ring finger and SPRY domain containing 1 L homeolog)
- rspry1.S (ring finger and SPRY domain containing 1 S homeolog)
- smurf1.S (SMAD specific E3 ubiquitin protein ligase 1 S homeolog)
- smurf2.L (SMAD specific E3 ubiquitin protein ligase 2 L homeolog)
- smurf2.S (SMAD specific E3 ubiquitin protein ligase 2 S homeolog)
- stub1.L (STIP1 homology and U-box containing protein 1, E3 ubiquitin protein ligase L homeolog)
- stub1.S (STIP1 homology and U-box containing protein 1, E3 ubiquitin protein ligase S homeolog)
- trim24.L (tripartite motif containing 24 L homeolog)
- trim33.L (tripartite motif containing 33 L homeolog)
- trip12.L (thyroid hormone receptor interactor 12 L homeolog)
- trip12.S (thyroid hormone receptor interactor 12 S homeolog)
- ube2h.L (ubiquitin conjugating enzyme E2 H L homeolog)
- ube2h.S (ubiquitin conjugating enzyme E2 H S homeolog)
- ube2n.L (ubiquitin conjugating enzyme E2 N L homeolog)
- ube2n.S (ubiquitin conjugating enzyme E2 N S homeolog)
- ube2q2.L (ubiquitin conjugating enzyme E2Q family member 2 L homeolog)
- ube2q2.S (ubiquitin conjugating enzyme E2Q family member 2 S homeolog)
- ube3a.L (ubiquitin protein ligase E3A (human papilloma virus E6-associated protein, Angelman syndrome) L homeolog)
- ube3a.S (ubiquitin protein ligase E3A (human papilloma virus E6-associated protein, Angelman syndrome) S homeolog)
- ube3b.S (ubiquitin protein ligase E3B S homeolog)
- ube3c.L (ubiquitin protein ligase E3C L homeolog)
- ube3c.S (ubiquitin protein ligase E3C S homeolog)
- ube4a.L (ubiquitination factor E4A L homeolog)
- ube4a.S (ubiquitination factor E4A S homeolog)
- ube4b.L (ubiquitination factor E4B L homeolog)
- ubox5.S (U-box domain containing 5 S homeolog)
- ubr5.S (ubiquitin protein ligase E3 component n-recognin 5 S homeolog)
- uhrf2.L (ubiquitin-like with PHD and ring finger domains 2, E3 ubiquitin protein ligase L homeolog)
- uhrf2.S (ubiquitin-like with PHD and ring finger domains 2, E3 ubiquitin protein ligase S homeolog)
- wdsub1.S (WD repeat, sterile alpha motif and U-box domain containing 1 S homeolog)
- wwp1.L (WW domain containing E3 ubiquitin protein ligase 1 L homeolog)
- wwp1.S (WW domain containing E3 ubiquitin protein ligase 1 S homeolog)
- wwp2.L (WW domain containing E3 ubiquitin protein ligase 2 L homeolog)
- wwp2.S (WW domain containing E3 ubiquitin protein ligase 2 S homeolog)

Genes annotated directly: enables, ISS (15):
- rnf182.S (ring finger protein 182 S homeolog)
- rnf41.S (ring finger protein 41 S homeolog)
- rag1.S (recombination activating gene 1 S homeolog)
- uhrf1.S (ubiquitin-like with PHD and ring finger domains 1 S homeolog)
- rnf152.L (ring finger protein 152 L homeolog)
- rc3h1.L (ring finger and CCCH-type domains 1 L homeolog)
- rnf152.S (ring finger protein 152 S homeolog)
- cbll1.S (Cbl proto-oncogene-like 1, E3 ubiquitin protein ligase S homeolog)
- ube2m.L (ubiquitin conjugating enzyme E2M L homeolog)
- znrf3.S (zinc and ring finger 3 S homeolog)
- znrf1.S (zinc and ring finger 1, E3 ubiquitin protein ligase S homeolog)
- chfr.L (checkpoint with forkhead and ring finger domains, E3 ubiquitin protein ligase L homeolog)
- ube2t.S (ubiquitin conjugating enzyme E2T S homeolog)
- xiap.L (X-linked inhibitor of apoptosis L homeolog)
- marchf8.L (membrane associated ring-CH-type finger 8 L homeolog)

Genes annotated directly: contributes to, ISS (9):
- cul3.L (cullin 3 L homeolog)
- cul3.S (cullin 3 S homeolog)
- dtl.L (denticleless E3 ubiquitin protein ligase homolog L homeolog)
- dtl.S (denticleless E3 ubiquitin protein ligase homolog S homeolog)
- klhl20.L (kelch like family member 20 L homeolog)
- klhl21.L (kelch like family member 21 L homeolog)
- ube2c.L (ubiquitin conjugating enzyme E2 C L homeolog)
- ube2s.L (ubiquitin conjugating enzyme E2 S L homeolog)
- ube2s.S (ubiquitin conjugating enzyme E2 S S homeolog)

Genes annotated directly: enables, IEA; ISS (5):
- arih1.L (ariadne RBR E3 ubiquitin protein ligase 1 L homeolog)
- hace1.L (HECT domain and ankyrin repeat containing E3 ubiquitin protein ligase 1 L homeolog)
- rnf168.L (ring finger protein 168, E3 ubiquitin protein ligase L homeolog)
- traf6.L (TNF receptor associated factor 6 L homeolog)
- traf6.S (TNF receptor associated factor 6 S homeolog)

Further genes annotated to more specific terms (213):
amfr.L, amfr.S, ark2c.L, ark2c.S, bfar.L, birc2.L, birc2.S, birc7.L, birc7.S, brap.L, brap.S, cbll1.L, ccnb1ip1.L, cdc34.L, cdc34.S, chfr.S, cop1.L, cop1.S, dtx1.L, dtx1.S, dtx2.L, dtx2.S, dtx3-like.L, dtx3.L, dtx3l.L,
dtx4.L, e4f1.L, e4f1.S, fbxo30.L, fbxo30.S, fbxo40.L, kcmf1.L, ltn1.L, marchf10.L, marchf2.S, marchf3.L, marchf3.S, marchf5.L, marchf5.S, marchf6.L, marchf7.S, marchf8.S, mdm2.L, mdm2.S, mid1.L, mid1.S, mkrn1.S, mkrn2.L, mkrn3.S, msl2.L,
msl2.S, mycbp2.L, mylip.L, mylip.S, neurl1.L, neurl1.S, neurl1b.L, neurl1b.S, nhlrc1.L, nosip.S, nsmce1.L, peli1.L, peli2.L, peli2.S, pex10.L, pex10.S, pex2.L, pias4.L, pias4.S, pja2.L, pja2.S, ppp1r11.L, rc3h1.S, rchy1.L, rffl.L,
rffl.S, ring1.L, ring1.S, rnf10.L, rnf10.S, rnf111.L, rnf111.S, rnf114.L, rnf114.S, rnf115.L, rnf115.S, rnf121.L, rnf121.S, rnf125.L, rnf125.S, rnf126.L, rnf126.S, rnf128.L, rnf128.S, rnf13.L, rnf13.S, rnf130.L, rnf130.S, rnf138.S, rnf149.L,
rnf149.S, rnf166.L, rnf166.S, rnf167.L, rnf167.S, rnf169.L, rnf169.S, rnf170.L, rnf170.S, rnf180.S, rnf182.L, rnf2.L, rnf2.S, rnf25.L, rnf26.L, rnf34.L, rnf34.S, rnf4.L, rnf4.S, rnf41.L, rnf43.L, rnf43.S, rnf7.L, rnft1.L, rnft2.L,
rnft2.S, sh3rf1.L, sh3rf1.S, sh3rf2.L, sh3rf2.S, shprh.S, siah1.S, siah2.L, siah3.L, siah3.S, syvn1.L, syvn1.S, tmem129.L, topors.L, topors.S, traf2.L, traf2.S, traf3.L, traf3.S, traf4.L, traf5.L, traf7.L, traf7.S, trim2.L, trim2.S,
trim23.L, trim23.S, trim24.S, trim3.L, trim3.S, trim32.L, trim37.L, trim37.S, trim45.L, trim54.S, trim55.L, trim55.S, trim71.L, trim71.S, trim72.L, trim8.L, trim8.S, trim9.L, trim9.S, ube2a.L, ube2a.S, ube2b.L, ube2b.S, ube2c.S, ube2d1.L,
ube2d3.L, ube2e1.L, ube2e2.L, ube2e2.S, ube2e3.L, ube2e3.S, ube2g1.L, ube2g1.S, ube2g2.L, ube2j2.L, ube2j2.S, ube2k.L, ube2k.S, ube2l3.L, ube2o.S, ube2ql1.L, ube2ql1.S, ube2r2.L, ube2r2.S, ube2w.S, ube2z.L, ube2z.S, ube3d.S, ubr1.L, ubr2.S,
ubr7.L, ubr7.S, wdr24.L, XB5864909.L, XB5864909.S, zfp91.L, zfp91.S, znf598.L, znf598.S, znrf1.L, znrf2.L, znrf2.S, znrf3.L

GO term: ubiquitin-protein transferase activity
Catalysis of the transfer of ubiquitin from one protein to another via the reaction X-Ub + Y = Y-Ub + X, where both X-Ub and Y-Ub are covalent linkages.
Identifier: GO:0004842
Parent terms: is a ubiquitin-like protein transferase activity
Child terms with annotated genes: ubiquitin protein ligase activity (306); ubiquitin conjugating enzyme activity (41)
